# COX14

Organism: Homo sapiens
Source: Harmonizome dataset Pathway Commons Protein-Protein Interactions
Set type: interacting protein
Association: protein-protein associations from low-throughput or high-throughput protein-protein interaction data
Measurement: association by data aggregation

COX14 cytochrome c oxidase assembly factor. This gene encodes a small single-pass transmembrane protein that localizes to mitochondria. This protein may play a role in coordinating the early steps of cytochrome c oxidase (COX; also known as complex IV) subunit assembly and, in particular, the synthesis and assembly of the COX I subunit of the holoenzyme. Mutations in this gene have been associated with mitochondrial complex IV deficiency. Alternative splicing results in multiple transcript variants. [provided by RefSeq, Nov 2012] (NCBI Entrez Gene Database, 84987)

Genes (41):
- COA1 (cytochrome c oxidase assembly factor 1)
- TMEM70 (transmembrane protein 70)
- MRPL46 (mitochondrial ribosomal protein L46)
- TIMMDC1 (translocase of inner mitochondrial membrane domain containing 1)
- MAVS (mitochondrial antiviral signaling protein)
- SLC25A12 (solute carrier family 25 member 12)
- COX17 (cytochrome c oxidase copper chaperone COX17)
- HNF4A (hepatocyte nuclear factor 4 alpha)
- COX5A (cytochrome c oxidase subunit 5A)
- MRPL40 (mitochondrial ribosomal protein L40)
- NDUFAF1 (NADH:ubiquinone oxidoreductase complex assembly factor 1)
- RDH13 (retinol dehydrogenase 13)
- OCIAD2 (OCIA domain containing 2)
- ECSIT (ECSIT signaling integrator)
- CYCS (cytochrome c, somatic)
- TMEM223 (transmembrane protein 223)
- COX6A2 (cytochrome c oxidase subunit 6A2)
- PNKD (PNKD metallo-beta-lactamase domain containing)
- CMC1 (C-X9-C motif containing 1)
- SFXN4 (sideroflexin 4)
- COA3 (cytochrome c oxidase assembly factor 3)
- DNAJB1 (DnaJ heat shock protein family (Hsp40) member B1)
- NRF1 (nuclear respiratory factor 1)
- COX4I1 (cytochrome c oxidase subunit 4I1)
- TIMM21 (translocase of inner mitochondrial membrane 21)
- MRPL48 (mitochondrial ribosomal protein L48)
- SURF1 (SURF1 cytochrome c oxidase assembly factor)
- NDUFC2 (NADH:ubiquinone oxidoreductase subunit C2)
- COX16 (cytochrome c oxidase assembly factor COX16)
- COX6C (cytochrome c oxidase subunit 6C)
- SMIM20 (small integral membrane protein 20)
- SLC25A11 (solute carrier family 25 member 11)
- COX15 (cytochrome c oxidase assembly factor COX15)
- COX11 (cytochrome c oxidase copper chaperone COX11)
- SLC25A6 (solute carrier family 25 member 6)
- SLC25A5 (solute carrier family 25 member 5)
- TMEM177 (transmembrane protein 177)
- OMA1 (OMA1 zinc metallopeptidase)
- UBC (ubiquitin C)
- SFXN1 (sideroflexin 1)
- SLC25A3 (solute carrier family 25 member 3)

Link: http://www.ncbi.nlm.nih.gov/gene/84987
